Organism: Candida albicans SC5314
Source: Gene Ontology annotations
Aspect: molecular function
Evidence codes: IDA direct assay; IMP mutant phenotype

Genes annotated directly (2):
- MFA1 (Mfa1p): enables, IMP PMID:17209123
- MFALPHA: enables, IDA PMID:14585977; IDA PMID:14555467; IDA PMID:15749052; IMP PMID:14585977; 1 more

GO term: mating pheromone activity
The activity of binding to and activating specific cell surface receptors, thereby inducing a behavioral or physiological response(s) from a responding organism or cell that leads to the transfer or union of genetic material between organisms or cells. The mating pheromone can either be retained on the cell surface or secreted.
Identifier: GO:0000772
Parent terms: is a pheromone activity
